Organism: Caenorhabditis elegans
Source: GTRD 18.06
Method: at least one ChIP-seq meta-cluster of the factor in the promoter, -1000 to +100 bp from the transcription start site

Bound genes (101):
- 21ur-12242 (ncRNA)
- 21ur-9318 (ncRNA)
- acin-1 (SAP domain-containing protein)
- aco-2 (putative aconitate hydratase, mitochondrial)
- C05C9.11 (ncRNA)
- C05C9.14 (ncRNA)
- C07H6.9 (Serpentine Receptor, class Z)
- C26D10.4 (GHMP kinase N-terminal domain-containing protein)
- C30A5.15 (ncRNA)
- C30C11.14 (ncRNA)
- C33A12.3 (DUF309 domain-containing protein;UPF0462 protein C4orf33 homolog)
- C33A12.4 (TFIP11)
- C35E7.6 (CABIT domain-containing protein)
- C36E8.11 (ncRNA)
- C44C10.11 (Rhoptry protein)
- C47E8.4 (Protein FAM50 homolog)
- cdc-6 (Cell division control protein)
- cdo-1 (Cysteine dioxygenase 1)
- cox-6A (Cytochrome c oxidase subunit 6A, mitochondrial)
- cox-6B (Cytochrome oxidase c subunit VIb)
- dagl-2 (sn-1-specific diacylglycerol lipase)
- dnj-9 (J domain-containing protein)
- eaf-1 (Ell-associated factor Eaf)
- eef-1B.1 (putative elongation factor 1-beta/1-delta 1)
- egl-21 (Carboxypeptidase E)
- ekl-4 (DNA methyltransferase 1-associated protein 1)
- F07C6.4 (Cytohesin Ubiquitin Protein Inducing domain-containing protein;FERM domain-containing protein)
- F08B6.6 (ncRNA)
- F09A5.11 (ncRNA)
- F22F7.7 (Gamma-glutamylcyclotransferase;glutathione-specific gamma-glutamylcyclotransferase)
- F32E10.10 (ncRNA)
- F36A2.9 (Lipase_GDSL domain-containing protein;SGNH_hydro domain-containing protein)
- F42D1.t1 (tRNA-Cys)
- F54D8.7 (ncRNA)
- F54H12.9 (ncRNA)
- F56F10.10 (ncRNA)
- fars-1 (phenylalanine--tRNA ligase)
- fbxb-85 (F-box domain-containing protein)
- gid-2 (RING-Gid-type domain-containing protein)
- H01A20.4 (ncRNA)
- H21P03.7 (ncRNA)
- hel-1 (Spliceosome RNA helicase DDX39B homolog)
- hex-3 (beta-N-acetylhexosaminidase)
- hmg-11 (HMG)
- hpo-9 (BTB/POZ domain-containing protein 9)
- hrpf-1 (RRM domain-containing protein)
- hsp-110 (Heat shock protein 110)
- hsp-90 (Heat shock protein 90)
- hyls-1 (Centriolar and ciliogenesis-associated protein hyls-1;Hydrolethalus syndrome protein 1 homolog)
- ins-39 (INSulin related)
- ipp-5 (inositol-polyphosphate 5-phosphatase;putative type I inositol 1,4,5-trisphosphate 5-phosphatase)
- isy-1 (Protein isy-1)
- K01A11.8 (ncRNA)
- larp-1 (La-related protein 1)
- let-607 (CREB-H transcription factor homolog let-607)
- lhgd-1 (L-2-hydroxyglutarate dehydrogenase, mitochondrial)
- linc-81 (ncRNA)
- mafr-1 (Repressor of RNA polymerase III transcription MAF1)
- mir-354 (ncRNA)
- mir-54 (ncRNA)
- mir-55 (ncRNA)
- mir-56 (ncRNA)
- mrps-17 (Small ribosomal subunit protein uS17m)
- mrps-7 (Small ribosomal subunit protein uS7m)
- nduc-2 (NADH dehydrogenase)
- nep-17 (Peptidase_M13_N domain-containing protein)
- nhx-5 (Sodium/hydrogen exchanger)
- nrd-1 (CID domain-containing protein)
- pde-4 (Phosphodiesterase;putative 3',5'-cyclic-AMP phosphodiesterase pde-4)
- pgm-3 (Phosphoacetylglucosamine mutase)
- popl-1 (Ribonucleases P/MRP protein subunit popl-1)
- ppm-1.G (Protein phosphatase ppm-1.G)
- rbm-5 (RNA-binding protein 5)
- rncs-1 (ncRNA)
- rpn-3 (26S proteasome non-ATPase regulatory subunit 3)
- rps-15 (Small ribosomal subunit protein uS19)
- rps-17 (Small ribosomal subunit protein eS17)
- rps-20 (Small ribosomal subunit protein uS10)
- sap-140 (U2 snRNP-associated SURP motif-containing protein)
- sluh-7 (Pre-mRNA-splicing factor SLU7)
- smy-2 (ncRNA)
- sti-1 (Stress-induced-phosphoprotein 1)
- swsn-3 (HMG box domain-containing protein)
- syd-2 (Liprin-alpha)
- szy-2 (Protein phosphatase inhibitor 2)
- tdo-2 (Tryptophan 2,3-dioxygenase)
- tif-1A (RNA polymerase I-specific transcription initiation factor tif-1A)
- txdc-9 (Thioredoxin domain-containing protein 9)
- unc-80 (Protein unc-80)
- wip-1 (WH2 domain-containing protein)
- wwp-1 (E3 ubiquitin-protein ligase wwp-1)
- Y45G12B.2 (Zinc finger protein-like 1 homolog)
- Y47G7B.2 (DUF4781 domain-containing protein)
- Y48C3A.20 (tRNA pseudouridine(55) synthase)
- Y48C3A.25 (ncRNA)
- Y57G11C.3 (Putative 6-phosphogluconolactonase)
- Y65B4BR.10 (ncRNA)
- Y71H2AM.20 (Serine/threonine-protein phosphatase 2A activator)
- Y76B12C.10 (ncRNA)
- ZC506.1 (alpha-1,2-Mannosidase)
- ZK54.3 (MFS transporter)

Factor: alr-1 (Homeobox ARX homolog alr-1)
